Set: plcb3
Organism: Homo sapiens
Source: Harmonizome dataset GeneRIF Biological Term Annotations
Set type: biological term
Association: gene-biological term associations from literature-supported statements describing functions of genes
Measurement: association by literature curation
phospholipase C, beta 3 (phosphatidylinositol-specific). This gene encodes a member of the phosphoinositide phospholipase C beta enzyme family that catalyze the production of the secondary messengers diacylglycerol and inositol 1,4,5-triphosphate from phosphatidylinositol in G-protein-linked receptor-mediated signal transduction. Alternative splicing results in multiple transcript variants.[provided by RefSeq, May 2010] (NCBI Entrez Gene Database, 5331)

Genes (2):
- CXCL8 (C-X-C motif chemokine ligand 8)
- PLCB3 (phospholipase C beta 3)
